Organism: Homo sapiens
Source: Enrichr library Rare Diseases AutoRIF ARCHS4 Predictions
Set type: genes associated with a disease
Resource: https://amp.pharm.mssm.edu/geneshot/

Genes (200):
TNFRSF1B, PTPN6, STAT5B, HK3, ARHGAP9, RNF166, NCF2, HRH2, TYK2, ABTB1, FBRS, NCKAP1L, LIMD2, PIK3R5, BCL3, MYO9B, CD3E, RAC2, ISY1-RAB43, SAP25, IL6R, MLLT6, LSP1, CDC42SE1, RASAL3,
EFHD2, AKNA, PLCB2, MPEG1, SIGLEC9, CSK, CORO1A, ARRB2, TGFB1, HLA-C, ZDHHC18, C11orf21, PIK3CD, LCP1, CCDC88B, SIRPB2, NCF4, WDTC1, LRCH4, DOCK2, PACS1, IL10RA, UNC93B1, OGFR, NLRC5,
STXBP2, HLA-A, ITGB2, TRAPPC14, COTL1, LCP2, GPSM3, HLA-E, HDAC7, DNM2, TBC1D10C, TCIRG1, OSCAR, TMC8, CD300LB, SIPA1, FGR, DOK3, SPI1, NADK, SELPLG, TTC7A, WIPF1, CFP, MYO1G,
SBNO2, ATG16L2, VASP, FAM78A, APBB1IP, LILRB2, PBX2, PPM1M, VSIR, MGAT1, NBEAL2, ZYX, PLEKHO2, ITGAM, ARHGAP30, FCN1, ELF4, GIMAP1-GIMAP5, GRK6, TNFRSF14, C5AR1, R3HDM4, MYO1F, PPP6R1, KLF13,
RASGRP4, ADGRE5, CSF2RB, THEMIS2, CXCR1, WAS, DGKZ, RELT, SECTM1, GRK2, CORO7, XPO6, ITGAX, DEF6, NCF1B, ATP2A3, STK40, LFNG, APOBR, GNAI2, PILRA, MMP25, PRKCD, DENND4B, RHOG,
PREX1, IKZF1, ICAM3, DHX34, CYTH1, ARHGAP27, UNC13D, LILRA1, LILRB3, LAPTM5, TMC6, FMNL1, ABCA7, FGD3, HCLS1, IL17RA, ARHGEF18, PPP1R18, ADCY7, AOAH, SIGLEC5, SUN2, HCK, IMPDH1, HLA-B,
CTDSP1, SH3BP1, SIRPB1, RNF44, DENND1C, ARHGAP4, NCF1, CYTH4, ARHGEF1, RASSF5, MOB3A, SLC12A9, DPEP2, MAP3K3, ITGAL, TYROBP, AP5B1, RASGRP2, SMAP2, STAT6, ADAM8, ZAP70, KLF2, NRROS, RGS14,
PSD4, CRTC2, ARHGAP45, RPS6KA1, NFAM1, LGALS9, PARVG, CYBA, EHBP1L1, EML3, SHKBP1, KDM2A, FAM157A, FRAT1, SEPTIN9, MAN2B1, GMIP, EVI2B, DCAF15, RIN3, LRRC25, ARAP1, FPR1, CSNK1G2, PSTPIP1

Gene list: Schlegelberger Grote syndrome
